# Mouse 95 Sst

Organism: Mus musculus
Source: Enrichr library Allen Brain Atlas 10x scRNA 2021
Set type: marker genes of a cell type
Resource: https://portal.brain-map.org/

Up-regulated or higher (19):
Gm13205, Lurap1l, Pals2, Hdac4, Cdh4, Tmem126a, Man2a2, Pcdh11x, Fnip2, Daam1, Gsdme, Adcyap1r1, Gab2, Fchsd2, Ppp1cc, 4930517O19Rik, Ugdh, Gm1604a, Sptb

Down-regulated or lower (17):
- Ctxn1 (cortexin 1)
- Cdkl5 (cyclin dependent kinase like 5)
- Pcsk2 (proprotein convertase subtilisin/kexin type 2)
- Kcnj3 (potassium inwardly-rectifying channel, subfamily J, member 3)
- Cttnbp2 (cortactin binding protein 2)
- Arpp21 (cyclic AMP-regulated phosphoprotein, 21)
- Gda (guanine deaminase)
- Dscam (DS cell adhesion molecule)
- Grm8 (glutamate receptor, metabotropic 8)
- Clstn2 (calsyntenin 2)
- Csmd3 (CUB and Sushi multiple domains 3)
- Cdk14 (cyclin dependent kinase 14)
- Msra (methionine sulfoxide reductase A)
- Plppr4 (phospholipid phosphatase related 4)
- Csmd2 (CUB and Sushi multiple domains 2)
- Dab1 (disabled 1)
- Sez6l (seizure related 6 homolog like)
